# ZNF678 (zinc finger protein 678)

Organism: Homo sapiens
Source: ChEA3 tissue library, liver
Content: genes co-expressed with the factor in samples of this tissue

Co-expressed genes (300):
CLASP2, USP37, ARID2, RO60, MMS22L, ATAD2B, DCP2, PBRM1, SMAD2, FER, CEP192, LRBA, ZNF772, RIF1, LCOR, TASOR, TMPPE, TRIM33, BIRC6, NPAT, TAS2R31, AFG2A, CPSF2, BCLAF1, ZNF451,
G2E3, ZNF460, ZNF714, PPP1R12A, LNPEP, REST, RANBP2, KDM5A, TAS2R30, APC, ATM, UBR1, ZZZ3, DDHD1, CEP97, TMED8, RP11-712B9.6, RAPGEF6, PPIP5K2, ZNF708, SETX, ZGRF1, VPS13C, MIS18BP1, MATR3,
DMXL1, TPR, CEP295, FRYL, ZNF850, HIPK1, SP4, BRCA2, DCAF16, DDX6, SMARCAD1, INTS2, CDC27, ALMS1, VPS13B, PCM1, ERCC6L2, TAS2R64P, MIB1, MBD5, SETD2, PCNX4, USP33, RICTOR, RAB3GAP2,
ICE2, STRN, NUP133, ZNF551, RLIM, TRIP12, MGA, SMCHD1, EPS15, ZNF207, SMARCA5, SENP6, PDS5B, PIKFYVE, CPSF6, CENPI, PHC3, WRN, ZNF724, USP34, RBM15, AQR, CEP135, LIN54, PLCG2,
SHPRH, TAS2R19, PHF3, TASOR2, ERBIN, VPS13A, DICER1, BRIP1, SP3, CCP110, GAB1, ZNF644, FANCM, TOP2B, POMK, KNL1, ZDHHC21, PPP6R3, SCAF8, CHD9, PRDM5, ASCC3, PUS7L, ATP11B, PIK3C3,
ZBTB34, OSBPL8, CBX5, PTAR1, HEATR1, SUV39H2, ACAP2, MTR, KIF20B, NEDD1, SENP5, RBM12B, SLF2, WAPL, MAP3K1, YOD1, ZNF431, REV3L, XPO4, HACE1, ZNF85, XRCC2, HAUS6, GAPVD1, RBL1,
BRWD1, SENP1, JAK2, CEP350, USP24, NAA15, SRBD1, RB1, RP11-9J18.1, PDS5A, ABRAXAS1, ZNF124, RNF169, KIAA0586, ZNF518B, ZNF148, USP9X, ATF7IP, AHCTF1, KNOP1P2, TAS2R50, H2AC21, CLCN3, PHIP, RP11-52I18.1,
SENP7, THUMPD1, POFUT3, KIF24, LCORL, KIAA1143, RP11-445J14.1, CDKAL1, ZNF43, BDP1, MED13L, KIDINS220, ATP6V0A2, ZNF805, KNTC1, ZNF407, ASPM, TTC21B, GSTCD, HLTF, MKLN1, RP4-814D15.1, ESCO2, KDM3B, MTREX,
HELLS, CAND1, MTF2, TBCK, AC064850.4, WDR7, TRIP11, AF131215.1, BRWD3, PANK3, MCM9, TAFA2, HBS1L, EXOC5, CHD1, PRR14L, FUBP1, PLK4, UBE2CP1, RANBP17, BBX, KIF18A, USP32, CENPE, LATS1,
ZNF519, LTN1, DHX15, DPY19L2P1, DNM1L, GPATCH2L, CTDSPL2, BARD1, ARHGAP19, ANKRD36, DYRK1A, POLR2M, ZNF292, NSD1, AGTPBP1, SMC5, NAA25, TXNDC16, CEP57L1, TRIM59, TTF2, PCF11, BACH1, MORC3, KIF14,
ARMC8, MED23, FNIP1, NSD3, TET2, NIPBL, RBM12, KIAA1586, DNAH14, MCPH1, TAS2R63P, USP15, RSBN1, FANCB, RALGAPA1P1, ATRX, RC3H1, XRN1, MED13, H2AC7, SDE2, NUDT21, PHF6, PARPBP, TMPO,
STRBP, AGO3, ZNF484, POLQ, MFAP3, CHRNG, MBOAT2, SBNO1, CLTC, GDAP2, MSH6, ARL5A, IRAK1BP1, NUP50, TAS2R13, NUP107, STXBP5, OPA1, GPR52, RELCH, HELB, CEP128, SMG1P4, MED28, TAS2R46
